Organism: Homo sapiens
Source: ChEA3 tissue library, muscle
Content: genes co-expressed with the factor in samples of this tissue

Co-expressed genes (299):
ARL5B ZNF711 IGSF3 MEX3A TOP2B TRIM24 KIF26B CHD4 ATXN7L3B SIPA1L2 DCAF7 PANK3 CTPS2 CMTM4 CELSR1 VGLL4 LRATD2 PRDM11 TET3 VANGL2 ZCCHC3 MATR3 TGIF2 ZNRF3 DIP2B
IGF2BP1 ISYNA1 MGAT3 MIB1 ZBTB34 PTPRD DNAJC6 CGNL1 ADNP2 SAMTOR RP11-415I12.2 TBX20 PALM2AKAP2 PHC1 SF3B1 PNMA8A TIA1 SGPL1 KDM5B G3BP2 GATA4 ERBB2 ANP32A SALL2 LGR4
SINHCAF SMARCA1 PBX2 SUCO POGK SMO RBM12 ADGRL1 CPSF6 TP53BP2 NAB1 ARID1A KCNMB4 NOL4L RYBP SEPTIN5 SMARCC1 PRRC2B ZC4H2 TANC1 ZNF12 RBFOX2 ARHGAP42 CCDC8 NAP1L3
EZR AFDN NXPH2 CDH2 PRKCZ BMF AKIRIN1 FRAS1 MAGED2 IREB2 HIP1 PLEKHA8 CYFIP2 LRRC1 DDR1 MSH6 MACROH2A2 TCAF1 DENND5B RASL11B CERS6 MTUS2 N4BP2 SIKE1 PABPC4L
SETD5 CHD8 SLC38A1 FAM169A MAP3K1 BMP5 SDK2 KIDINS220 BCL9 USP22 WAC NONO MYCN CTNNB1 ABI2 CTNND1 TSPYL4 PCDH7 LEMD3 DSP HOOK1 GUCY1A1 XPR1 ST6GAL1 CXADR
LAPTM4B STK26 GRIP1 STRN C5orf24 PLEKHG4B KCNH2 WEE1 PKP2 MACROH2A1 ADNP RNF2 MKRN1 KCTD15 DCHS1 EDNRA ADGRL3 KDM1A FRMD4B PCDH20 EMILIN2 GID8 ZMYM3 LDHB ZNF48
MBTD1 ZNF704 REST NUDT21 CCNT2 ZMYM2 CTDSPL2 DLG3 SPSB4 TSPYL3 MPDZ AGPAT4 GTF3C4 RNMT PKN2 HIC2 OGDHL CXXC4 MAPRE1 CEP57 ETV1 CCNJL HCN4 RIMKLB IVNS1ABP
EHD4 LSM11 ATP1A1 FUBP1 GCK MATCAP2 PATZ1 CDK8 NEBL NINL CAND1 SPIN1 PCDHA8 CENPVL1 RP11-141O19.1 ETNK1 CDC23 ENTPD4 MARK1 CHMP4C NSD3 SPTBN2 DIPK2A PLCXD3 PCDHB2
STOX2 PPP1R13B OSBPL9 ROBO1 EFNB3 SPHKAP CTNND2 NSUN7 DSG2 ZNF436 FBN2 NLGN3 LIN9 CACNB2 PJA1 ASXL3 IGF2BP3 LRFN1 MDFI MCC NECTIN1 MARCHF7 TMPO GATA6 CACHD1
HDAC2 PCDHA11 MYBPC3 LRRC4B FNBP1L RIMS3 ASXL1 PHF21B ZNF827 TDRP CBX2 DSC2 HAND2 WDR6 TRIM33 PPP4R3A COL18A1 MYOCD GRID1 HNRNPK TMEM125 PTH1R ABLIM1 MAGEF1 TDG
ADGRB2 SOX4 F7 MTF2 H3-3A VPS35 RCOR1 C1orf226 COL4A5 PJA2 SMARCA5 CCNJ RP11-350D17.3 BMP7 TCF20 PCDHGB6 LAMA5 EPHB3 RP11-554D14.2 ZBTB10 CNOT6 ANKRD6 PLAGL2 PUM2 B3GALNT1
KLHDC8B EXOC2 ROR1 ZBED4 SETDB1 SEMA5B JPH3 NREP ZNF627 ZKSCAN8 MSH2 TPM1 EPB41L3 PHF24 MAML3 KDM6A CSRNP3 SLC8A1 MARCHF11 RBM20 NUDT4 YWHAZ SMARCAD1 DHX9

Transcription factor: ZBTB5 (zinc finger and BTB domain containing 5)
